# L-aspartate transmembrane transport

Organism: Arabidopsis thaliana
Source: Gene Ontology annotations
Aspect: biological process
Evidence codes: IMP mutant phenotype

The directed movement of L-aspartate across a membrane by means of some agent such as a transporter or a pore.

Genes annotated directly (1):
- AT3G01760 (Transmembrane amino acid transporter family protein): acts upstream of or within, IMP PMID:25005136

Identifier: GO:0070778
Parent terms: is a aspartate transmembrane transport; is a L-alpha-amino acid transmembrane transport
